microRNA set: macromolecule metabolic process (GO:0043170)
Species: Mus musculus
Database: miEAA, GO Annotations indirect mature

microRNAs (3):
- mmu-miR-882
- mmu-miR-3473a
- mmu-miR-185-5p
